# glutamate decarboxylase activity

Organism: Homo sapiens
Source: Gene Ontology annotations
Aspect: molecular function
Evidence codes: IBA biological aspect of ancestor; IDA direct assay; IEA electronic annotation

Catalysis of the reaction: L-glutamate = 4-aminobutanoate + CO2.

Genes annotated directly (2):
- GAD1 (glutamate decarboxylase 1): enables, IDA PMID:10671565; IDA PMID:17384644; IEA; IBA
- GAD2 (glutamate decarboxylase 2): enables, IEA; IBA

Identifier: GO:0004351
Parent terms: is a carboxy-lyase activity
